Disease: Autosomal dominant intellectual disability-craniofacial dysmorphism-macrocephaly-hypotonia syndrome due to H1-4 mutation
Species: Homo sapiens
Database: Orphanet rare diseases and associated genes
Description: A rare multiple congenital anomalies/dysmorphic syndrome characterized by mild to severe intellectual disability frequently co-occuring with behavioral problems (including anxiety, attention deficit hyperactivity disorder and autistic spectrum disorder), variable somatic overgrowth, macrocephaly and distinctive dysmorphic facial features including high hairline, frontal bossing, downslanting palpebral fissures, telecanthus, hypertelorism, deep-set eyes and full cheeks. Pierre Robin sequence with submucous cleft has also been reported. Additional clinical features include skeletal abnormalities, hypotonia, cardiac anomalies, hypothyroidism, cryptorchidism, visual disturbances and ectodermal problems such as sparse hair, thin nails, and abnormal dentition.
Identifier: ORPHA:642763
Parent terms: is a Multiple congenital anomalies/dysmorphic syndrome-intellectual disability; is a Genetic multiple congenital anomalies/dysmorphic syndrome-intellectual disability

Associated genes (1):
- H1-4 (H1.4 linker histone, cluster member): disease-causing germline mutation(s), PMID:31400068
